Organism: Homo sapiens
Source: Enrichr library Rummagene transcription factors
Set type: gene sets mined from supplementary tables of open-access papers
Resource: https://rummagene.com/

Genes (66):
SOCS1, PEX5L, RPS3A, KRT1, CASTOR1, EEF2K, PMAIP1, SLC4A4, CYP20A1, RRAS2, RNF125, RASGRP1, TREML2, GAB2, TESPA1, SCN3A, TTC39B, PPM1K, PECAM1, FAM171A1, EVI2B, RAB11FIP1, SOCS7, APOL6, SLC39A8,
MINDY2, GCNT4, S1PR1, FLT3LG, RAP1GAP2, CD244, DISP3, GCSAM, IL4R, ARSB, CISH, GNPDA1, GAB3, LZTS1, EPAS1, SLC39A10, RORA, BCL6, SPINT2, GRK5, PRKCQ, STK17B, TTC9C, MAL, B3GALNT2,
AFF1, ADGRG1, RRBP1, SNTB1, ARHGAP25, CHST2, ENDOD1, MBNL1, XBP1, AUTS2, GAB4, HIVEP3, ZNF878, PRKCE, STAMBPL1, BAG2

Set: PMC10037107-JEM 20221755 TableS6.docx-0-IL4-p D419G-STAT6 Targets In Jurkats STAT6
Study: PMC10037107
